positive regulation of very-low-density lipoprotein particle clearance (GO:0110119)
Homo sapiens, miEAA, GO Annotations mature

microRNAs (1):
hsa-miR-379-5p
